MP:0008567 decreased interferon-gamma secretion
Mus musculus, Enrichr library MGI Mammalian Phenotype 2017

Set type: genes associated with a phenotype

Genes (110):
- Ccr2 (C-C motif chemokine receptor 2)
- Mapk14 (mitogen-activated protein kinase 14)
- Tnfrsf9 (tumor necrosis factor receptor superfamily, member 9)
- Dhx58 (DExH-box helicase 58)
- Stat4 (signal transducer and activator of transcription 4)
- Fads1 (fatty acid desaturase 1)
- Il13 (interleukin 13)
- Stat1 (signal transducer and activator of transcription 1)
- Il12b (interleukin 12b)
- Sash3 (SAM and SH3 domain containing 3)
- Pik3cg (phosphatidylinositol-4,5-bisphosphate 3-kinase catalytic subunit gamma)
- CCL13
- Lig4 (ligase IV, DNA, ATP-dependent)
- Tnf (tumor necrosis factor)
- Apoe (apolipoprotein E)
- Npy1r (neuropeptide Y receptor Y1)
- Flt3 (FMS-like tyrosine kinase 3)
- Fyn (Fyn proto-oncogene, Src family tyrosine kinase)
- Vav1 (vav guanine nucleotide exchange factor 1)
- Pla2g4a (phospholipase A2, group IVA (cytosolic, calcium-dependent))
- Ifnar2 (interferon (alpha and beta) receptor 2)
- Cd7 (CD7 antigen)
- Mir146 (microRNA 146)
- Tbx21 (T-box 21)
- Gadd45g (growth arrest and DNA-damage-inducible 45 gamma)
- Nfatc2 (nuclear factor of activated T cells, cytoplasmic, calcineurin dependent 2)
- Retnlb (resistin like beta)
- Rasal3 (RAS protein activator like 3)
- Cadm1 (cell adhesion molecule 1)
- Nfatc2ip (nuclear factor of activated T cells, cytoplasmic, calcineurin dependent 2 interacting protein)
- Nme2 (NME/NM23 nucleoside diphosphate kinase 2)
- Mmp9 (matrix metallopeptidase 9)
- Il21r (interleukin 21 receptor)
- Jak3 (Janus kinase 3)
- Nfil3 (nuclear factor, interleukin 3, regulated)
- Cd1d1 (CD1d1 antigen)
- Hrh1 (histamine receptor H1)
- Nlrp10 (NLR family, pyrin domain containing 10)
- Usp25 (ubiquitin specific peptidase 25)
- Cxcl10 (C-X-C motif chemokine ligand 10)
- Ahnak (AHNAK nucleoprotein)
- Il2rg (interleukin 2 receptor, gamma chain)
- Igha (immunoglobulin heavy constant alpha)
- Bcl3 (B cell leukemia/lymphoma 3)
- Trpm2 (transient receptor potential cation channel, subfamily M, member 2)
- Gadd45b (growth arrest and DNA-damage-inducible 45 beta)
- Fcer1g (Fc receptor, IgE, high affinity I, gamma polypeptide)
- Il15 (interleukin 15)
- Foxn1 (forkhead box N1)
- Irf1 (interferon regulatory factor 1)
- Map4k3 (mitogen-activated protein kinase kinase kinase kinase 3)
- Pycard (PYD and CARD domain containing)
- Tyrobp (TYRO protein tyrosine kinase binding protein)
- Prkcq (protein kinase C, theta)
- Il18r1 (interleukin 18 receptor 1)
- Thbs1 (thrombospondin 1)
- Orai1 (ORAI calcium release-activated calcium modulator 1)
- Il23a (interleukin 23, alpha subunit p19)
- Ido2 (indoleamine 2,3-dioxygenase 2)
- Il6 (interleukin 6)
- Erap1 (endoplasmic reticulum aminopeptidase 1)
- Ifng (interferon gamma)
- Tnfrsf14 (tumor necrosis factor receptor superfamily, member 14 (herpesvirus entry mediator))
- Cacnb3 (calcium channel, voltage-dependent, beta 3 subunit)
- Cacnb4 (calcium channel, voltage-dependent, beta 4 subunit)
- Itgax (integrin alpha X)
- Pou2af1 (POU domain, class 2, associating factor 1)
- Lcp2 (lymphocyte cytosolic protein 2)
- Clec4n (C-type lectin domain family 4, member n)
- Tnfrsf1b (tumor necrosis factor receptor superfamily, member 1b)
- Hsp90aa1 (heat shock protein 90, alpha (cytosolic), class A member 1)
- Dusp4 (dual specificity phosphatase 4)
- Plcg2 (phospholipase C, gamma 2)
- Il6st (interleukin 6 signal transducer)
- Cd74 (CD74 antigen (invariant polypeptide of major histocompatibility complex, class II antigen-associated))
- Mapkapk2 (MAP kinase-activated protein kinase 2)
- Spp1 (secreted phosphoprotein 1)
- Ptger4 (prostaglandin E receptor 4 (subtype EP4))
- Myd88 (myeloid differentiation primary response gene 88)
- Il1b (interleukin 1 beta)
- Havcr2 (hepatitis A virus cellular receptor 2)
- Cxcl16 (C-X-C motif chemokine ligand 16)
- Mir155 (microRNA 155)
- Ccl5 (C-C motif chemokine ligand 5)
- Tlr9 (toll-like receptor 9)
- Il12rb1 (interleukin 12 receptor, beta 1)
- CMAHP
- HLA-G
- Clec4f (C-type lectin domain family 4, member f)
- HLA-DMA
- Itgb2 (integrin beta 2)
- Il18 (interleukin 18)
- Tnfsf11 (tumor necrosis factor (ligand) superfamily, member 11)
- G6pc2 (glucose-6-phosphatase, catalytic, 2)
- Bhlhe41 (basic helix-loop-helix family, member e41)
- Hdac11 (histone deacetylase 11)
- Xcr1 (chemokine (C motif) receptor 1)
- Irf8 (interferon regulatory factor 8)
- Rftn1 (raftlin lipid raft linker 1)
- Il4 (interleukin 4)
- Tespa1 (thymocyte expressed, positive selection associated 1)
- Prkd2 (protein kinase D2)
- Map3k4 (mitogen-activated protein kinase kinase kinase 4)
- Il27ra (interleukin 27 receptor, alpha)
- Usp18 (ubiquitin specific peptidase 18)
- Tnfrsf13c (tumor necrosis factor receptor superfamily, member 13c)
- Tnfsf4 (tumor necrosis factor (ligand) superfamily, member 4)
- Il34 (interleukin 34)
- Lta (lymphotoxin A)
- Rcan1 (regulator of calcineurin 1)
